Organism: Homo sapiens
Source: Rat Genome Database disease ontology annotations
Evidence codes: IAGP association of genotype and phenotype

Genes annotated directly (3):
- SLC36A2 (solute carrier family 36 member 2): IAGP from OMIM; IAGP from ClinVar PMID:25741868; IAGP from ClinVar PMID:28492532
- SLC6A19 (solute carrier family 6 member 19): IAGP from ClinVar PMID:25741868
- SLC6A20 (solute carrier family 6 member 20): IAGP from ClinVar; IAGP from ClinVar PMID:25741868

Disease: hyperglycinuria
Identifier: DOID:9008487
Synonyms: glycinuria with or without oxalate nephrolithiasis; glycinuria with or without oxalate urolithiasis; iminoglycinuria type II
Parent terms: is a urolithiasis; is a amino acid metabolic disorder
